microRNA set: Clock
Species: Mus musculus
Database: miEAA, NPInter mature

microRNAs (12):
- mmu-miR-539-3p
- mmu-miR-494-3p
- mmu-miR-1952
- mmu-miR-181b-5p
- mmu-miR-181d-5p
- mmu-miR-181a-5p
- mmu-miR-381-3p
- mmu-miR-540-3p
- mmu-miR-669f-3p
- mmu-miR-378a-3p
- mmu-miR-299a-3p
- mmu-miR-181c-5p
